Set: TG(22:2(13Z,16Z)/22:1(13Z)/o-18:0)
Species: Homo sapiens
Database: Harmonizome dataset HMDB Metabolites of Enzymes
Link: http://www.hmdb.ca/metabolites/HMDB54480
Set type: metabolite
Association: protein-metabolite associations by manual literature curation
Measurement: association by literature curation

Genes (34):
LIPA, MOGAT3, MTTP, PNLIPRP1, PNPLA3, APOA4, PNPLA4, PLB1, CPT1A, LIPG, CPT1B, PNLIPRP2, SLC27A1, MOGAT1, P4HB, LPL, APOB, LIPE, APOE, CETP, LIPC, APOC3, CEL, DGAT2, CES1,
APOA1, APOA5, CD36, CPT2, PNLIP, LIPF, DGAT1, MGLL, MOGAT2
